Organism: Drosophila melanogaster
Source: FlyBase phenotype annotations (phenotypic class, or the anatomical structure affected)

Genes whose perturbation gives this phenotype (6):
- Ubx (Ultrabithorax): Ubx<Uab-1> PMID:3938360; Ubx<bxd-266> PMID:3938360; Ubx<bxd-DB1> PMID:3938360; 11 more
- btl (breathless): btl<LG19> PMID:11076678
- tll (tailless): tll<1> PMID:3080349
- hop (hopscotch): hop<Tum> PMID:14654218
- trh (trachealess): trh<3> PMID:11076678; trh<10512> PMID:8557189
- Stat92E (Signal-transducer and activator of transcription protein at 92E): Stat92E<06346> PMID:14654218

Further genes annotated to more specific terms (73):
- pck (pickel)
- pyd (polychaetoid)
- elB (elbow B)
- form3 (formin 3)
- vvl (ventral veins lacking)
- Mkp3 (Mitogen-activated protein kinase phosphatase 3)
- crp (cropped)
- mmy (mummy)
- fang
- salm (spalt major)
- sinu (sinuous)
- foi (fear-of-intimacy)
- emp (epithelial membrane protein)
- Moe (Moesin)
- Atpalpha (Na pump alpha subunit)
- bou (boudin)
- robo2 (roundabout 2)
- shi (shibire)
- grh (grainy head)
- Lam (Lamin)
- kni (knirps)
- dnd (dead end)
- Cdc42 (Cell division cycle 42)
- kst (karst)
- lolal (lola like)
- Gyc76C (Guanylyl cyclase at 76C)
- noc (no ocelli)
- awd (abnormal wing discs)
- gloin
- bnl (branchless)
- Lac (Lachesin)
- conv (convoluted)
- Gli (Gliotactin)
- dpy (dumpy)
- tgo (tango)
- Cdk4 (Cyclin-dependent kinase 4)
- 2L0439
- Rab39 (Rab39)
- RhoGAP93B (Rho GTPase activating protein at 93B)
- stac (staccato)
- trn (tartan)
- Fas2 (Fasciclin 2)
- robo1 (roundabout 1)
- drn (doctor no)
- ems (empty spiracles)
- Antp::Ubx
- dmt (dalmatian)
- sli (slit)
- caps (capricious)
- Sec5 (Secretory 5)
- sty (sprouty)
- bs (blistered)
- vari (varicose)
- rtv (retroactive)
- kkv (krotzkopf verkehrt)
- rib (ribbon)
- Nrg (Neuroglian)
- verm (vermiform)
- Rab35 (Rab35)
- shot (short stop)
- cv-c (crossveinless c)
- pio (piopio)
- pnt (pointed)
- wg (wingless)
- Sec24CD (Secretory 24CD)
- arm (armadillo)
- mys (myospheroid)
- Mrtf (Myocardin-related transcription factor)
- put (punt)
- hh (hedgehog)
- comm (commissureless)
- jing (jing)
- nrv2 (nervana 2)

Phenotype: tracheal pit
Deep and narrow pit formed by the invagination of a tracheal placode in a late extended germ band embryo. Invagination of the placode begins during stage 11. Branches begin to bud from the pit during stage 11, with a dorsal and ventral stem being apparent by mid-stage 12. The pit closes over during stage 13. There are 10 pairs of tracheal pits - one pair in each tracheal metamere (each segment from T2 to A8). Pits are located in the central one third of each parasegment, with the most anterior in parasegment 4 and the most posterior in parasegment 14.
Identifier: FBbt:00005036
Synonyms: embryonic tracheal pit; tracheal sac
Parent terms: is a tracheal primordium; part of late extended germ band embryo
Child terms with annotated genes: mesothoracic tracheal pit (2); metathoracic tracheal pit (3); abdominal tracheal pit (1); tracheal lateral trunk primordium (17); tracheal transverse connective primordium (5); dorsal tracheal branch primordium (23); spiracular tracheal branch primordium (1); ganglionic tracheal branch primordium (21); visceral tracheal branch primordium (6); tracheal dorsal trunk primordium (45)
